Organism: Homo sapiens
Source: Enrichr library Rummagene transcription factors
Set type: gene sets mined from supplementary tables of open-access papers
Resource: https://rummagene.com/

Genes (41):
POLR1H ZNF429 ZNF821 ZNF827 ZNF830 ZNF831 ZNF839 ZNF880 ZNHIT1 ZNHIT2 ZNHIT3 ZNHIT6 ZNRF2 ZPR1 ZRANB1 ZRANB2 ZRANB3 ZRSR2 ZRSR2P1 ZSCAN10 ZSCAN18 ZSCAN2 ZSCAN26 ZSCAN29 ZSCAN4
ZSCAN5A ZSCAN5B ZSCAN5C ZSCAN5DP ZSWIM1 ZSWIM3 ZSWIM8 ZW10 ZWILCH ZWINT ZXDA ZXDB ZXDC ZYG11B ZYX ZZEF1

Gene list: PMC10350897-j biol-2022-0528-S1.pdf-194-ZNF804B ZNF804B
Study: PMC10350897
